# congenital myopathy 6

Organism: Xenopus tropicalis
Source: Alliance of Genome Resources disease annotations
Evidence codes: IEA electronic annotation

A congenital myopathy that is characterized by childhood onset of congenital joint contractures, external ophthalmoplegia, and proximal muscle weakness, and that has material basis in heterozygous, compound heterozygous, or homozygous mutation in the gene encoding myosin heavy chain IIa ( (MYHC2A or MYH2) on chromosome 17p13.

Associated genes (16):
- LOC100493121 (myosin-4): implicated via orthology, IEA based on MYH2 (Hsa), Mhc (Dme)
- myh15 (myosin heavy chain 15): implicated via orthology, IEA based on Mhc (Dme)
- myh3 (myosin, heavy chain 3, skeletal muscle, embryonic): implicated via orthology, IEA based on MYH2 (Hsa), Mhc (Dme)
- LOC100495212 (myosin-4-like): implicated via orthology, IEA based on MYH2 (Hsa), Mhc (Dme)
- myh7b (myosin, heavy chain 7B, cardiac muscle, beta): implicated via orthology, IEA based on Mhc (Dme)
- myh2 (myosin, heavy chain 2, skeletal muscle, adult): implicated via orthology, IEA based on Mhc (Dme)
- myh4l (myosin heavy chain 4 like): implicated via orthology, IEA based on Mhc (Dme)
- myh4 (myosin, heavy chain 4, skeletal muscle): implicated via orthology, IEA based on Mhc (Dme)
- myh8 (myosin, heavy chain 8, skeletal muscle, perinatal): implicated via orthology, IEA based on Mhc (Dme)
- LOC100495968 (myosin-4): implicated via orthology, IEA based on Mhc (Dme)
- LOC100495065 (myosin-3): implicated via orthology, IEA based on Mhc (Dme)
- LOC100485637 (myosin-7): implicated via orthology, IEA based on Mhc (Dme)
- myh7l (myosin, heavy chain 7, cardiac muscle, beta): implicated via orthology, IEA based on MYH2 (Hsa), Mhc (Dme)
- LOC100495802 (myosin-4-like): implicated via orthology, IEA based on Mhc (Dme)
- myh13 (myosin, heavy chain 13, skeletal muscle): implicated via orthology, IEA based on MYH2 (Hsa), Mhc (Dme)
- LOC101730386 (myosin-4-like): implicated via orthology, IEA based on Mhc (Dme)

Identifier: DOID:0080719
Synonyms: CMYO6; CMYP6; congenital myopathy 6 with ophthalmoplegia; hereditary inclusion body myopathy-joint contractures-ophthalmoplegia syndrome; IBM3; inclusion body myopathy 3
Parent terms: is a autosomal dominant disease; is a autosomal recessive disease; is a congenital myopathy; is a inclusion body myositis; is a ophthalmoplegia; is a Contracture
